Organism: Drosophila melanogaster
Source: Gene Ontology annotations
Aspect: biological process
Evidence codes: IEP expression pattern

Genes annotated directly (1):
- Ilp2 (Insulin-like peptide 2): involved in, IEP PMID:27058248

GO term: response to food
Any process that results in a change in state or activity of a cell or an organism (in terms of movement, secretion, enzyme production, gene expression, etc.) as a result of a food stimulus; food is anything which, when taken into the body, serves to nourish or build up the tissues or to supply body heat.
Identifier: GO:0032094
Parent terms: is a response to nutrient levels; is a response to chemical
